Organism: Mus musculus
Source: Enrichr library MGI Mammalian Phenotype Level 4 2024
Set type: genes associated with a phenotype
Resource: http://www.informatics.jax.org/

Genes (57):
Acvr2b Aff3 Amelx Asxl1 Bmi1 Bmpr2 Btg2 Cbx2 Cbx5 Cdx1 Cdx2 Cer1 Cog6 Cul9 Cyp26a1 Efna1 Fgfr1 Gdf11 Hbs1l Hcar1 Hoxb6 Hoxb9 Hoxc10 Jmjd1c Kat2a
Kmt2a L3mbtl2 Marveld3 Mau2 Mbd1 Mex3b Mllt3 Mtf2 Pcgf2 Pgap1 Phc2 Phf19 Pitx1 Psip1 Rara Rarb Rarg Ring1 Rpl38 Scaf11 Scmh1 Ski Supt5 Suz12 Sytl1
Tasp1 Tent4a Thap11 THUMPD3-AS1 Tm9sf4 Zbtb16 Zic3

Gene list: Vertebral Transformation MP:0003036
